GO term: error-prone translesion synthesis
Species: Candida dubliniensis CD36
Database: Gene Ontology annotations
Description: The conversion of DNA-damage induced single-stranded gaps into large molecular weight DNA after replication by using a specialized DNA polymerase or replication complex to insert a defined nucleotide across the lesion. This process does not remove the replication-blocking lesions and causes an increase in the endogenous mutation level. For example, in E. coli, a low fidelity DNA polymerase, pol V, copies lesions that block replication fork progress. This produces mutations specifically targeted to DNA template damage sites, but it can also produce mutations at undamaged sites.
Identifier: GO:0042276
Synonyms: mutagenic PRR
Parent terms: is a translesion synthesis
Aspect: biological process
Evidence codes: IEA electronic annotation

Genes annotated directly (1):
- POL30 (proliferating cell nuclear antigen): acts upstream of or within, IEA
